Organism: Mus musculus
Source: MSigDB 2026.2.Mm, Mammalian Phenotype Ontology

Members (32):
Akr1b1, Ppp3ca, Gamt, Adcy6, Hsd11b2, Agtr1a, Clcn5, Sprr1b, Gatm, Sctr, Nfe2l2, Slc12a1, Hsd17b11, Stub1, Myh1, Hras, Mettl16, Grn, Gpr4, Umod, Kcnj10, Upk2, Slc14a1, Bcat2, Efna4,
Slc5a5, Cybb, Slc16a10, Phex, Slc5a2, Irx1, Scube3

Gene list: MP_ABNORMAL_URINE_CREATININE_LEVEL
any change in the amount of creatinine in the urine
Exact source: MP:0011469
